GO term: tRNA (adenine) methyltransferase activity
Species: Bos taurus
Database: Gene Ontology annotations
Description: Catalysis of the reaction: S-adenosyl-L-methionine + tRNA = S-adenosyl-L-homocysteine + tRNA containing methyladenine.
Identifier: GO:0016426
Parent terms: is a tRNA methyltransferase activity; is a S-adenosylmethionine-dependent methyltransferase activity
Child terms with annotated genes: tRNA (cytidine(4)/adenine(4)-2'-O-ribose)-methyltransferase activity (1); tRNA (adenine(9)-N1)-methyltransferase activity (1); tRNA (adenine(58)-N1)-methyltransferase activity (2)
Aspect: molecular function
Evidence codes: IEA electronic annotation

Genes annotated directly (1):
- TRMT61B (tRNA methyltransferase 61B): enables, IEA

Further genes annotated to more specific terms (3):
TRMT10C, TRMT13, TRMT61A
